Organism: Homo sapiens
Source: miEAA, NPInter precursor

microRNAs (2):
hsa-mir-107 hsa-mir-320a

microRNA set: TUBB
